# Endometriosis GSE6364

Organism: Homo sapiens
Source: Enrichr library Disease Signatures from GEO down 2014
Set type: genes differentially expressed in disease samples or models against controls
Resource: http://www.ncbi.nlm.nih.gov/geo/

Genes (300):
ABHD4, ACAD8, ACO2, ACTB, ACTBL2, ACTG1, ACTMAP, ACVR2A, ADHFE1, ADRM1, AFG3L2, AGAP4, AHI1, AKT2, ALDH9A1, ALKBH3, AMMECR1L, ANKRD13C-DT, AP3S2, ARF5, ARFGAP1, ARHGEF7, ARID1B, ASB16-AS1, ASB8,
ASH1L-AS1, ATG16L2, ATG4B, ATP6AP1, ATP6V0B, ATP6V0C, ATP6V1D, BLCAP, BORCS8, BRAF, C11orf68, C19orf25, C2orf42, CAMK2D, CAPNS1, CCDC57, CD63, CDC37L1, CHCHD10, CHD6, CHST12, CIRBP, CLCN3, COPS7A, COX6A1,
COX7BP1, CREB3, CRIPAK, CSNK1D, CSRP3, CYB5D1, CYFIP1, DAD1, DAPP1, DCAF8, DCP1B, DDHD2, DDX24, DDX39B, DEDD2, DGAT1, DOLPP1, DPP7, DPP8, EEF2, EGFR, EIF2AK1, EIF3K, EIF4G1, EML3,
ENSA, EPC2, ERAL1, EXOSC3, FAF1, FAM234A, FASTKD2, FDX2, FERRY3, FHIP2A, FIBP, FLJ33544, GABARAP, GABPB1, GALNT1, GANC, GAPT, GATD3, GGA2, GINM1, GLS, GLUD1, GOLGA5, GOLPH3L, GPAA1,
GPN2, GTF2F1, HDDC2, HECTD4, HIGD2A, HINT2, HNRNPA1, HOXD8, HSF1, IDH3B, INO80D, INTS5, IRF3, ITPA, KAT2B, KAT7, KIF3A, KIF5B, KPNA6, LAMP1, LAMTOR1, LAPTM4A, LARGE2, LEMD2, LOC221272,
LOC284395, LOC644794, LONP1, LRRC28, LUZP1, LYSMD4, MACROH2A1, MAP1LC3A, MAP3K12, MAPK1IP1L, MARCHF6, MARVELD2, MDH1B, MDM2, MED31, MEG3, MGRN1, MICOS13, MID1IP1, MIF, MIR4453HG, MOB3C, MRFAP1, MRPL44, MYL6,
NAGK, NAP1L4, NCBP3, NDFIP1, NDUFAF1, NDUFB8, NDUFS1, NECAP1, NFE2L1, NFYC, NICN1, NIPBL, NT5DC1, NUFIP2, OBSL1, OGDH, OPA1, OR10D1P, OR7E35P, OS9, OSBP, OXSM, PABPN1, PARP3, PATL1,
PATZ1, PCDHGA1, PDE4DIP, PDSS1, PEBP1, PEF1, PEX11B, PGAP3, PHIP, PJA2, PLA2G6, PNKP, POLR2D, POM121, PPP1R10, PPP2R5C, PRKCSH, PRPF6, PRRC1, PWWP2A, RAB14, RAB5B, RAB7A, RBFOX3, RBM15,
RBM27, RBM42, RBMX2, RELA, RELL1, RHBDD2, RIIAD1, RIPOR1, RNASEK, RPL17, RPL39, RPS24, RSF1, SCAMP1, SDF4, SDHAP2, SDHC, SEC16B, SEC24B-AS1, SEMA4C, SETMAR, SETX, SF3B2, SIAH1, SIRT3,
SLC39A13, SLC41A3, SLC50A1, SMARCC1, SMIM29, SNRNP48, SON, SPOP, SPSB3, SRA1, SSBP3, SSR1, STARD8, SUSD6, SYNE4, SYNPR-AS1, TAF2, TBC1D1, TBL2, TERF2IP, THADA, THBS4, TIMMDC1, TINF2, TM9SF1,
TMCO1, TMED10, TMEM147, TMEM179B, TMEM42, TMEM50B, TMX2, TNFAIP1, TOX4, TPCN2, TRAF6, TRAPPC8, TRIM38, TRIM39, TRIM41, TRIM52, TRIM56, TSEN34, TSNAXIP1, TTC14, TTI1, TXNL4B, TYK2, UBAP2, UBE2K,
UBE2M, UBE4B, UBL7, UNC45A, URGCP, USF2, USP42, VAMP2, VPS35, VPS52, WDCP, WDR47, XKR8, ZBTB7A, ZFYVE26, ZFYVE9, ZNF263, ZNF365, ZNF391, ZNF419, ZNF562, ZNF638, ZNF641, ZNF691, ZNHIT3

Study: GSE6364
